Organism: Bos taurus
Source: Gene Ontology annotations
Aspect: biological process
Evidence codes: IEA electronic annotation

Genes annotated directly (3):
- IL6 (interleukin 6): involved in, IEA
- NFKBIZ (NFKB inhibitor zeta): involved in, IEA
- TLR3 (toll like receptor 3): involved in, IEA

Further genes annotated to more specific terms (3):
- HIF1A (hypoxia inducible factor 1 subunit alpha)
- F2R (coagulation factor II thrombin receptor)
- HMOX1 (heme oxygenase 1)

GO term: inflammatory response to wounding
The immediate defensive reaction by vertebrate tissue to injury caused by chemical or physical agents.
Identifier: GO:0090594
Parent terms: is a inflammatory response; is a response to wounding
Child terms with annotated genes: wound healing involved in inflammatory response (3)
